# protein targeting to membrane (GO:0006612)

Organism: Caenorhabditis elegans
Source: WormEnrichr library GO Biological Process AutoRIF Predicted zscore
Set type: genes predicted for the term from their co-expression with genes already linked to it

Genes (200):
adm-2, aex-3, afd-1, apa-2, atf-6, atf-7, attf-3, B0198.3, B0511.12, baz-2, bed-2, bltp-2, bris-1, C06B8.7, C33A11.2, cam-1, cbp-1, ccr-4, cdh-1, ceh-58, ceh-6, cgef-1, chd-7, clh-5, cls-3,
cnk-1, cnt-2, coh-1, crb-1, csk-1, cyk-1, daf-1, daf-19, daf-2, daf-5, ddr-1, ddr-2, dep-1, dgn-1, dip-2, dlg-1, dpy-21, dpy-23, ebax-1, efn-4, egl-27, ehs-1, ephx-1, epn-1, etr-1,
F07C6.4, F28C1.3, F31A3.5, F46H5.4, F47G4.4, F54C8.6, fmil-1, fnip-2, gap-2, gck-4, gei-8, gex-2, gogo-1, gpb-1, grk-1, hda-4, hmp-1, hmp-2, hmr-1, hrpa-1, igcm-3, ing-3, jac-1, jmjd-2, K09F5.6,
K10C3.4, kal-1, kin-4, lat-1, ldb-1, let-526, let-711, let-92, lgl-1, lin-17, lin-59, lrch-1, lron-11, lst-6, M01B12.4, M01E5.3, M02E1.1, mab-20, maco-1, madd-2, magi-1, mbk-2, mel-11, mig-38, miz-1,
mrck-1, mtm-3, mtm-5, myrf-2, ncam-1, nhl-2, nhl-3, nhr-20, nhr-4, nhr-71, nlr-1, nsf-1, num-1, osm-1, phkb-1, pis-1, pkn-1, plx-1, plx-2, pqn-41, pqn-87, ptp-3, R04E5.8, rab-11.1, rbc-1,
rbc-2, rga-9, rgl-1, rho-1, rig-4, rin-1, rpi-2, rpm-1, sam-10, sax-3, sax-7, scd-1, set-16, set-19, sma-9, smp-1, snf-1, snx-14, snx-27, sor-1, spat-3, spc-1, spk-1, src-1, ssl-1,
sup-17, sup-37, sur-2, syd-2, syg-1, syg-2, T04C9.1, T10D4.6, T28B11.1, tam-1, tbc-13, ten-1, toca-1, toe-4, tol-1, tres-1, trpp-9, ttx-1, ttyh-1, tub-2, unc-16, unc-2, unc-26, unc-33, unc-34,
unc-40, unc-51, unc-70, unc-71, unc-73, unc-84, vab-1, vps-50, W03G11.4, W09G3.6, wdfy-3, wdr-20, wnk-1, Y39G10AR.11, Y43F8C.3, Y50D7A.8, Y54G2A.26, Y64G10A.7, zag-1, zer-1, zfh-2, zfp-1, ZK524.4, ZK688.5, zoo-1
